Organism: Homo sapiens
Source: Enrichr library Rummagene transcription factors
Set type: gene sets mined from supplementary tables of open-access papers
Resource: https://rummagene.com/

Genes (37):
SIRPA ROPN1L PFKFB3 ACSL1 MGAM PACSIN2 MGAM2 MSRB1 PYGL CEBPB RALB LRG1 NOTCH1 AQP9 GAB2 OSBPL2 NAMPT IMPDH1 GCA BASP1 MTX1 NUMB PFKFB4 GAB4 BCL6
DYSF CSF3R RNF149 RTN3 MMP25 PHF21A MME NFIL3 ABTB1 NCF4 MXD1 ITPRIP

Gene list: PMC9510835-Table 2.docx-28-CEBPB CEBPB
Study: PMC9510835
